KDM2B (lysine demethylase 2B)
Homo sapiens, ChEA3 tissue library, pancreas

Content: genes co-expressed with the factor in samples of this tissue

Co-expressed genes (300):
ARID3B, CHFR, TMEM120B, NCKAP5L, FRMD4A, TFDP2, TCF3, TYRO3, PLEKHG4B, PLCG1, CTB-50L17.10, ADAMTS7, TLE3, ST3GAL2, BCL7A, LIMD2, TET3, SBK1, CACTIN, SLX4, EHMT1, TCF7L1, GALNT16, PCBP4, DOT1L,
RNF44, ZBTB46, SEMA6C, TBKBP1, SEMA4C, HIC2, PLCXD1, ZNF532, EPHB4, KDM4B, EMID1, PIK3CD, MAPKAPK5, RILPL1, KIF7, MVB12B, ARHGAP39, ZNF74, TOP3B, RANBP3, ZNF219, BICRA, MOV10, ILF3, AP5Z1,
TIAM2, TJAP1, PI4KAP2, APBA2, SSPOP, CSNK1G2, MYO9B, ZNF710, DBN1, MIER2, CPAMD8, CCDC40, SMO, VWCE, KIAA0930, GPC2, PRR5, UNKL, ULK1, CNN2, IFT140, ZNF609, BIN1, CAMKK2, CEP89,
KEL, SYNE3, CDAN1, CRTC1, LLGL1, ADGRD1, ITSN1, TMEM94, HOMER3, SH3BP1, LDB1, ZNF385A, FZD2, MST1, RNF215, TNFRSF9, KIF21B, RGS12, ATXN7L3, PALM, ZC3H18, LMBR1L, ZNF646, CCDC157, PLD2,
INPPL1, DCAF15, CCDC180, FBRSL1, CASKIN2, ERF, GATA4, SMYD4, FGD6, CHRNA7, TRMT44, SMARCA4, SFXN5, POLE, MTA1, RRP7BP, ATXN7L2, ZNF362, PELP1, OGG1, QPRT, ABHD17A, EDC4, CACNB3, STK11,
SPTAN1, DHX37, ARID3A, FBXL19, THOP1, MBD3, TTC6, RNF166, IL11RA, APC2, SCUBE3, THOC5, CROCC, PRKX, ADGRB2, CRAMP1, FBXO44, PDE7A, WDR81, ZNF707, OTUD5, MLLT1, NADK, DENND1A, MEX3A,
ASXL1, RAB43, PATZ1, LIMK1, CROCCP2, ASAP3, RNF125, GGA3, CBX2, YPEL4, SLC38A7, CLEC2D, ZNF764, DENND3, FZD7, SETD1B, ZNF703, MTARC1, NRAP, NATD1, STARD9, ZNF431, INPP5E, GPS1, PABIR3,
WDR86, STRN4, GDPD5, KALRN, ABCC10, XAB2, SF3A2, NRXN3, MAPK7, MAML1, CEP131, CLN3, NBPF9, ADAMTS16, BRD9, CHST12, CYBC1, SETDB1, KMT2B, AC104131.1, GMIP, PRKAB1, CATSPERG, TGIF2, EPS15L1,
NKIRAS2, PMS2CL, DDX51, CECR2, EHMT2, PRMT7, PLEKHG5, DNAH1, IGF2BP1, TRIM11, EP400, TTYH3, SHF, NELFA, FBXL18, CSK, ST8SIA2, NAGPA, ARID1A, CTD-2021A8.2, FIGNL2, MYOZ3, BRF1, CMTM3, MNT,
PRDM15, CCDC60, MPST, ZNF335, FOXA1, RPS6KB2, ARHGEF10, NSUN5P1, SPN, MAZ, MED22, PHRF1, SMG9, ZNF496, STARD8, BCAS3, ZNF500, RP11-22B23.1, HINFP, WDR55, HIF3A, GOLGA2P7, REXO1, DBF4B, PROCA1,
SNAPC4, PACS2, SPINDOC, MEX3D, GGA1, ORAI1, MAP2K7, DPY19L3, FGFR4, SIX5, CDH24, ZNF444, JAM2, ARRB2, NAA40, SMPD4, TBC1D10B, EVL, CCDC102A, CCNJL, AMHR2, METTL22, TSPAN18, SPECC1, UNK,
NADSYN1, TPM3P9, PROSER3, MXD4, ZCCHC8, TMTC1, ADGRL3, SH3BP2, LAMA1, TRIM41, LTO1, LAMB2, SLC22A23, FBXL12, ZNF385C, LTB, NUAK2, BTBD2, EBF4, KMT2D, NFRKB, THBS3, NIBAN3, PRKCSH, NEURL4
